# PLD1

Organism: Homo sapiens
Source: miEAA, NPInter precursor

microRNAs (2):
hsa-mir-196a-2, hsa-mir-98
